Organism: Homo sapiens
Source: RegNetwork

Targets (474):
AAMP, ABHD16B, ACADVL, ACKR1, ACVR1B, ADAMTS5, AEBP1, AGAP2-AS1, AGAP3, AGBL5, ALDOA, ALOXE3, AMOT, ANKRD2, ANKRD66, APC, ARF5, ARHGEF25, ARX, ASH1L-AS1, ATG9B, ATN1, ATP2B3, ATXN7L3, AXIN1,
AZIN1, B4GALT3, BAHCC1, BATF, BBIP1, BBX, BCL11A, BCL3, BCL6B, BCOR, BMP2K, BRMS1, BRPF1, BRSK1, BSN, BSX, BUB3, C15orf62, C3orf18, C8orf44, C8orf44-SGK3, CABP2, CACHD1, CACNA1G, CACNA1G-AS1,
CAHM, CALR, CAMK2B, CAPN12, CAPRIN1, CARMN, CASTOR2, CBFA2T3, CBX6, CCER2, CCL27, CDCA3, CDH23, CDH24, CDK6, CDKL3, CELSR1, CES2, CHD8, CHST14, CIMAP1A, CKMT1A, CKMT1B, CLCF1, CLCN1,
CLCNKA, CLDN19, CLEC11A, CLIP3, CNOT6L, COL11A2, COL5A3, CPEB2, CREB3L1, CXCR3, CYB5D1, CYP1A1, CYP26B1, DACT3-AS1, DCAF5, DDIT3, DDX42, DEF6, DGAT1, DGKA, DISP3, DLG2, DLG4, DLL4, DMKN,
DNAJC22, DNLZ, DNMT3B, DUSP1, EBF1, EIF2B4, EIF4G2, EIF4G3, ELP4, EP300, EPHB2, EPO, ERBIN, ERG28, EXOG, FAM110D, FAM117B, FAM131B, FAM131C, FAP, FARP1, FARSA, FBRS, FBXO36, FCHSD1,
FEZF2, FGF10, FGF12, FGF8, FIZ1, FOXN1, FOXP2, FRMD6-AS1, FRS3, FXYD1, FYN, G6PC3, GCAT, GLDN, GNAI3, GNAO1, GNG3, GPD1, GPR162, GPT, GRINA, GTSE1, GUCA1A, H1-0, HAPLN1,
HIVEP2, HJV, HNRNPUL1, HOXA10, HOXA10-AS, HOXA10-HOXA9, HOXA11, HOXA3, HOXB1, HOXC11, HOXC13, HOXD-AS2, HOXD12, HSPBAP1, HSPBP1, ICAM5, IFRD2, IGF2, IKZF3, IL17D, IL6, INCA1, INTS9, IRS1, IRS4,
JADE2, JMJD7, JMJD7-PLA2G4B, JUP, KANSL1-AS1, KAT6B, KCNC2, KCNH2, KCNQ5, KDELR1, KDSR, KIAA1549L, KLF12, KLF13, KLK10, KLK3, KMT2D, KMT2E-AS1, KNTC1, KPNB1, KRT16, KRT42P, KRTAP5-AS1, LIF, LINC00208,
LINC00602, LINC01512, LINC01551, LINC01994, LOC100129175, LOC100133315, LOC100288748, LOC100505622, LOC283856, LOC283922, LOC730183, LONP2, LPAR5, LRP1, LRRC8C, LRRN1, LRRN2, LTAP1, MAGI2, MAP4K2, MARCHF10, MAZ, MBD5, MCTP1, MEA1,
MEOX2, MEX3A, MEX3B, MID2, MIR125A, MIR1281, MIR1538, MIR219A1, MIR3918, MIR4314, MIR4492, MIR4500HG, MIR4648, MIR4658, MIR4665, MIR4692, MIR4751, MIR4769, MIR5088, MIR548H4, MIR5680, MIR598, MIR99B, MIRLET7E, MKLN1,
MLLT6, MORF4L2-AS1, MRPL14, MRPL35, MSX1, MTX1, MYRIP, N4BP3, NAB1, NALF2, NCKAP5L, NEAT1, NECTIN1, NECTIN4, NEFH, NEGR1, NELFB, NEUROD1, NFATC4, NFIB, NFKBIE, NHERF2, NKX2-2, NLGN3, NLK,
NOL4L-DT, NPEPL1, NPR3, NR1D1, NR3C1, NR4A2, NREP, NTM, NTNG2, NTRK3, NUDT18, NUFIP2, OAZ2, ONECUT1, OSM, PABPC1L2A, PABPC1L2B, PACSIN1, PAGR1, PAX7, PBX1, PBX2, PBXIP1, PCBP4, PCNX3,
PDPR, PFN1, PGF, PHF13, PHOX2B, PI15, PI16, PLD5, PLEKHB1, PLEKHO2, POU6F1, PPFIA2, PPP1R1B, PPP4R1L, PRDM10-DT, PRKACA, PRPH, PRR19, PRR7, PSME1, PTMS, PTPN3, PTPRJ, PTX3, PTX4,
PURG, PVALEF, PXN, PYGO2, RAB13, RAB6A, RAD23B, RAP2C, RARA, REPIN1, RERE, RHOA, RIIAD1, RING1, ROM1, RPL15, RPL23A, RPL36A, RPL36A-HNRNPH2, RTL4, RTN4R, RXRB, SAC3D1, SATB2, SCARNA11,
SCGB1C1, SCGB1C2, SCX, SDHAF2, SDHB, SELENOO, SEMA3B, SEMA4G, SEPTIN9, SERPINA1, SETD1A, SH2D3C, SIRT2, SLC12A2, SLC26A9, SLC39A3, SLC39A8, SLC45A1, SLITRK1, SLITRK2, SLITRK3, SMDT1, SMNDC1, SNORA36C, SNORD42B,
SOCS2, SOX11, SOX9, SP1, SP4, SP7, SPACA6, SPAG9, SPATA31G1, SPEM1, SPPL2C, SPRED3, SPTAN1, SPTBN1, SRGAP2B, SRSF12, SSTR5-AS1, STK3, STOML2, STPG3, STX10, SULT1A3, SULT1A4, SUN2, SUPT16H,
SYN1, SYNC, SYT1, SYT17, TAC3, TCEAL9, TCF7L2, TEDC2, TFAP2B, THOC2, THTPA, TIPARP, TJAP1, TLE5, TLX3, TM9SF3, TMEM115, TMEM117, TMEM119, TMEM150A, TMEM63B, TMEM82, TMEM86B, TMEM88, TMT1A,
TMT1B, TNPO1, TNS2, TOR1AIP2, TP53I13, TPPP2, TRAPPC14, TRAPPC3, TRERF1, TRERNA1, TRIM27, TRIM65, TRPC5, TSC22D4, TSEN34, TWNK, UBA3, UBAP2L, UBE2D3, UBE2Z, UBL3, UBN2, UNC13D, USF3, USP20,
USP27X-DT, USP42, UVRAG, VASP, VDAC3, VEGFB, VEZF1, VSTM2L, WFS1, WNT10A, WRAP53, YIPF3, YPEL2, ZBTB7B, ZBTB9, ZEB1, ZEB2-AS1, ZIC2, ZIC4, ZNF189, ZNF385A, ZNF580, ZNF581, ZNF608

Regulator: RREB1 (ras responsive element binding protein 1)
